Organism: Homo sapiens
Source: TransmiR v3, literature

Activated microRNAs (1):
- hsa-mir-155: PMID 20871480

Transcription factor: SMG-1
